# vitamin binding

Organism: Danio rerio
Source: Gene Ontology annotations
Aspect: molecular function
Evidence codes: IBA biological aspect of ancestor

Binding to a vitamin, one of a number of unrelated organic substances that occur in many foods in small amounts and that are necessary in trace amounts for the normal metabolic functioning of the body.

Genes annotated directly (1):
- ggcx (gamma-glutamyl carboxylase): enables, IBA

Further genes annotated to more specific terms (74):
- sptlc3 (serine palmitoyltransferase, long chain base subunit 3)
- csad (cysteine sulfinic acid decarboxylase)
- ftcdnl1 (formiminotransferase cyclodeaminase N-terminal like 1)
- rhol (rhodopsin, like)
- phykpl (5-phosphohydroxy-L-lysine phospho-lyase)
- gpt2 (glutamic--pyruvic transaminase 2)
- oat (ornithine aminotransferase)
- p4ha1a (prolyl 4-hydroxylase, alpha polypeptide I a)
- sgpl1 (sphingosine-1-phosphate lyase 1)
- ttpa (tocopherol (alpha) transfer protein)
- si:ch211-217a12.1 (si:ch211-217a12.1)
- egln1b (egl-9 family hypoxia inducible factor 1b)
- gc (GC vitamin D binding protein)
- abat (4-aminobutyrate aminotransferase)
- zgc:152670 (zgc:152670)
- kyat1 (kynurenine aminotransferase 1)
- accs (1-aminocyclopropane-1-carboxylate synthase homolog (inactive))
- egln2 (egl-9 family hypoxia inducible factor 2)
- kynu (kynureninase)
- tcn2 (transcobalamin II)
- tkta (transketolase a)
- kyat3.2 (kynurenine aminotransferase 3, tandem duplicate 2)
- p3h2 (prolyl 3-hydroxylase 2)
- ogdhb (oxoglutarate dehydrogenase b)
- plod1a (procollagen-lysine, 2-oxoglutarate 5-dioxygenase 1a)
- cth (cystathionase (cystathionine gamma-lyase))
- egln3 (egl-9 family hypoxia inducible factor 3)
- vdrb (vitamin D receptor b)
- ogdhl (oxoglutarate dehydrogenase L)
- pygl (phosphorylase, glycogen, liver)
- slc19a1 (solute carrier family 19 member 1)
- p4htmb (prolyl 4-hydroxylase, transmembrane b)
- tcnbb (transcobalamin beta b)
- ogfod1 (2-oxoglutarate and iron-dependent oxygenase domain containing 1)
- egln1a (egl-9 family hypoxia inducible factor 1a)
- hacl2 (2-hydroxyacyl-CoA lyase 2)
- mocos (molybdenum cofactor sulfurase)
- p4ha3 (prolyl 4-hydroxylase, alpha polypeptide III)
- fasn (fatty acid synthase)
- sptlc2a (serine palmitoyltransferase, long chain base subunit 2a)
- gad1a (glutamate decarboxylase 1a)
- vdra (vitamin D receptor a)
- tat (tyrosine aminotransferase)
- gcat (glycine C-acetyltransferase)
- hdc (histidine decarboxylase)
- gad2 (glutamate decarboxylase 2)
- dhtkd1 (dehydrogenase E1 and transketolase domain containing 1)
- got1l1 (glutamic-oxaloacetic transaminase 1 like 1)
- p4ha2 (procollagen-proline, 2-oxoglutarate 4-dioxygenase (proline 4-hydroxylase), alpha polypeptide 2)
- alas2 (5'-aminolevulinate synthase 2)
- aadat (aminoadipate aminotransferase)
- p3h1 (prolyl 3-hydroxylase 1)
- ftcd (formimidoyltransferase cyclodeaminase)
- gptl (glutamic--pyruvic transaminase-like)
- cyp27c1 (cytochrome P450 family 27 subfamily C member 1)
- rho (rhodopsin)
- gad3 (glutamate decarboxylase 3)
- ogdha (oxoglutarate dehydrogenase a)
- marc1 (mitochondrial amidoxime reducing component 1)
- pygb (phosphorylase, glycogen; brain)
- kyat3.1 (kynurenine aminotransferase 3, tandem duplicate 1)
- p4ha1b (prolyl 4-hydroxylase, alpha polypeptide I b)
- thnsl2 (threonine synthase-like 2)
- pcxb (pyruvate carboxylase b)
- ogfod2 (2-oxoglutarate and iron-dependent oxygenase domain containing 2)
- ogfod3 (2-oxoglutarate and iron dependent oxygenase domain containing 3)
- cthl (cystathionase (cystathionine gamma-lyase), like)
- etnppl (ethanolamine-phosphate phospho-lyase)
- pygmb (phosphorylase, glycogen, muscle b)
- srr (serine racemase)
- got2a (glutamic-oxaloacetic transaminase 2a, mitochondrial)
- gpt (glutamic--pyruvic transaminase)
- avd (avidin)
- p3h3 (prolyl 3-hydroxylase 3)

Identifier: GO:0019842
Parent terms: is a small molecule binding
Child terms with annotated genes: vitamin D binding (3); folic acid binding (3); vitamin E binding (1); biotin binding (2); retinal binding (2); retinol binding (1); thiamine pyrophosphate binding (6); phosphopantetheine binding (1); L-ascorbic acid binding (17); cobalamin binding (2); vitamin B6 binding (36)
